MDM2/MDM4 family protein binding
Canis lupus familiaris, Gene Ontology annotations

Binding to a member of the MDM2/MDM4 protein family, comprising negative regulators of p53.

Identifier: GO:0097371
Parent terms: is a protein binding
Aspect: molecular function
Evidence codes: IEA electronic annotation

Genes annotated directly: enables, IEA (4):
CDK5RAP3, TP63, RFWD3, MARCHF7
